DGIdb Drug Targets 2026
Organism: Homo sapiens
Source: Harmonizome
Sets of proteins targeted by drugs by data aggregation

BAY-277: METAP2
S-49076: FGFR2, FGFR3
ETHYL ANTHRANILATE: HSD17B10
COMPOUND 36 [PMID: 34843241]: ORAI1
LLY-283: PRMT5
H3 AC-B10-27(13-17 HC): RXFP3
AGOMELATINE: MTNR1A, MTNR1B, HTR2C, HTR2B, HTR2A
XL-820: PDGFRA, PDGFRB, KIT, KDR, FLT4, FLT1
CYCLOPENTYL PALMITATE: NAAA
MS48107: GPR68
BAY-985: RPS6KA6, IKBKE, TBK1, STK17A, FLT3
PHENTERMINE HYDROCHLORIDE: SLC6A2
81C6 131I: TNC
NE-100: SIGMAR1
AMPHETAMINE ASPARTATE: SLC6A3, SLC6A2
IBREXAFUNGERP CITRATE: GSC
MIGLITOL: MGAM, GAA
PROTOPORPHYRIN IX: CP, TAC1, MYC, G6PD
APD668: GPR119
(R)-DOI: HTR2B, HTR2C, HTR2A
OLOPATADINE HYDROCHLORIDE: HRH1
METHYL ANTHRANILATE: HSD17B10
FGFR INHIBITOR CPL304110: FGFR2, FGFR3, FGFR1
COMPOUND 13E [PMID: 16759857]: PTPRB
COMPOUND 35 [PMID: 24157366]: PRCP
INSULIN ZINC, EXTENDED: INSR
GIRENTUXIMAB: GYPB, GYPA, CA9
INSL5-A13NR: RXFP4
MT47-100: PRKAB2, PRKAB1
NONACOG ALFA: F9, F10
